PIP5K1P1 (Homo sapiens): relations recorded in curated interaction databases

PIP5K1P1 interacts with CENPB (BioGRID) [PMID 33961781]; DCAF5 (BioGRID) [PMID 33961781]; NRP1 (BioGRID) [PMID 33961781]; NRXN3 (BioGRID) [PMID 33961781]; PIP5K1A (BioGRID) [PMID 33961781]; PIP5K1C (BioGRID) [PMID 33961781]; RAD21 (BioGRID) [PMID 33961781]; STAG2 (BioGRID) [PMID 33961781]; TGFBR3 (BioGRID) [PMID 33961781]; TRIM41 (BioGRID) [PMID 33961781]; TTC1 (BioGRID) [PMID 33961781].